Organism: Homo sapiens
Source: Gene Ontology annotations
Aspect: biological process
Evidence codes: IDA direct assay; IEA electronic annotation; IGI genetic interaction; ISS sequence or structural similarity

Genes annotated directly (8):
- ANK3 (ankyrin 3): involved in, ISS
- DLG1 (discs large MAGUK scaffold protein 1): involved in, IEA
- DRD2 (dopamine receptor D2): involved in, ISS; IEA
- KCNE1: involved in, IDA PMID:9230439
- KCNG1: involved in, IEA
- KCNG2: involved in, IEA
- KCNG3: acts upstream of or within, IGI with UniProtKB:P15387 (has input KCNB1) PMID:15046870 | involved in, IDA PMID:11852086; IDA PMID:12060745; IEA
- KCNG4: involved in, IDA PMID:12060745

Further genes annotated to more specific terms (71):
ABCC8, ACTN2, ADAM23, ADORA1, ADRA2A, AKAP6, AKAP7, AMIGO1, ANK2, ANO6, ATF4, ATP1B1, ATP1B2, ATP1B3, BIN1, CACNA1D, CASQ2, CAV1, CAV3, CD63, DPP10, DPP6, DRD1, FHL1, FLNA,
GNB2, HCRT, HTR2A, KCNAB1, KCNAB2, KCNAB3, KCNC1, KCNC2, KCNE2, KCNE3, KCNE5, KCNH2, KCNIP1, KCNIP2, KCNIP3, KCNIP4, KCNJ2, KCNN2, KCNN4, KCNQ1, KCNRG, KCNS1, KCNS2, KCNS3, KIF5B,
LGI1, MIR103A1, MIR21, MIR212, MIR26A1, MIR29B1, MIR30D, NEDD4, NEDD4L, NOS1, NOS1AP, NPPA, OPRK1, OXSR1, PTK2B, RGS4, STK39, TREM2, WNK4, WWP2, YWHAE

GO term: regulation of potassium ion transport
Any process that modulates the frequency, rate or extent of the directed movement of potassium ions (K+) into, out of or within a cell, or between cells, by means of some agent such as a transporter or pore.
Identifier: GO:0043266
Synonyms: regulation of K+ transport; regulation of potassium transport
Parent terms: is a regulation of metal ion transport
Regulates: regulates potassium ion transport
Child terms with annotated genes: negative regulation of potassium ion transport (29); positive regulation of potassium ion transport (32); regulation of potassium ion transmembrane transport (64)
